# N-acetyllactosaminide 3-alpha-galactosyltransferase activity

Organism: Canis lupus familiaris
Source: Gene Ontology annotations
Aspect: molecular function
Evidence codes: IEA electronic annotation

Catalysis of the reaction: beta-D-galactosyl-(1,4)-beta-N-acetyl-D-glucosaminyl-R + UDP-galactose = alpha-D-galactosyl-(1,3)-beta-D-galactosyl-(1,4)-beta-N-acetyl-D-glucosaminyl-R + UDP.

Genes annotated directly (1):
- GGTA1 (glycoprotein alpha-galactosyltransferase 1): enables, IEA

Identifier: GO:0047276
Synonyms: beta-galactosyl-N-acetylglucosaminylglycopeptide alpha-1,3-galactosyltransferase activity; N-acetyllactosaminide alpha-1,3-galactosyltransferase activity
Parent terms: is a UDP-galactosyltransferase activity
